GTPBP3
Homo sapiens, miEAA, NPInter mature

microRNAs (46):
hsa-miR-1178-3p hsa-miR-125b-2-3p hsa-miR-1299 hsa-miR-145-3p hsa-miR-148a-3p hsa-miR-148b-3p hsa-miR-181a-3p hsa-miR-181b-5p hsa-miR-181c-3p hsa-miR-181d-5p hsa-miR-19a-3p hsa-miR-19b-1-5p hsa-miR-2861 hsa-miR-3133 hsa-miR-3153 hsa-miR-3179 hsa-miR-3180-3p hsa-miR-3202 hsa-miR-4261 hsa-miR-4262 hsa-miR-4271 hsa-miR-4279 hsa-miR-4305 hsa-miR-4323 hsa-miR-4324
hsa-miR-450b-3p hsa-miR-452-3p hsa-miR-488-3p hsa-miR-494-3p hsa-miR-513b-5p hsa-miR-518a-3p hsa-miR-524-3p hsa-miR-527 hsa-miR-543 hsa-miR-548g-3p hsa-miR-548m hsa-miR-548p hsa-miR-548x-3p hsa-miR-580-3p hsa-miR-606 hsa-miR-670-3p hsa-miR-6866-3p hsa-miR-7-1-3p hsa-miR-7-2-3p hsa-miR-875-3p hsa-miR-9-3p
